Organism: Xenopus laevis
Source: Gene Ontology annotations
Aspect: biological process
Evidence codes: IEA electronic annotation

Genes annotated directly (1):
- tmem144.L (transmembrane protein 144 L homeolog): acts upstream of or within, IEA

Further genes annotated to more specific terms (5):
slc45a1.L slc5a2.L slc2a7.L slc2a12.L slc60a2.S

GO term: carbohydrate transmembrane transport
The process in which a carbohydrate is transported across a membrane.
Identifier: GO:0034219
Synonyms: carbohydrate membrane transport; transmembrane carbohydrate transport
Parent terms: is a carbohydrate transport; is a transmembrane transport
Child terms with annotated genes: monosaccharide transmembrane transport (5); carbohydrate import across plasma membrane (2)
